Organism: Homo sapiens
Source: miEAA, NPInter precursor

microRNAs (2):
- hsa-mir-196a-2
- hsa-mir-98

microRNA set: ADCY7
